FOS MCF10A HG19 (part 1 of 2)
Homo sapiens, ChEA3, ENCODE ChIP-seq library

Content: genes bound by the factor in one ENCODE ChIP-seq experiment

Putative targets (3686):
A2ML1, AAAS, AADAT, AAGAB, AASDH, AASS, AATF, ABAT, ABCA11P, ABCA5, ABCA6, ABCB8, ABCC10, ABCC11, ABCC2, ABCC5, ABCD4, ABCF2, ABHD10, ABHD12, ABHD2, ABHD3, ABHD8, ABI3BP, ABLIM3,
ABRAXAS2, ABTB2, ACAA1, ACAA2, ACAD9, ACADSB, ACADVL, ACAT1, ACBD3, ACBD5, ACBD6, ACD, ACIN1, ACO2, ACOX1, ACOX3, ACP1, ACP2, ACP6, ACSF3, ACSL3, ACTA2, ACTBL2, ACTG1, ACTR2,
ACTR3, ACTR6, ACY1, ADAM10, ADAM28, ADAMTS19, ADAMTS6, ADAT1, ADAT2, ADGRE1, ADGRE5, ADGRF1, ADGRF4, ADH4, ADI1, ADNP2, ADO, ADORA3, ADPGK, ADPRS, ADSL, AEBP2, AEN, AFF4, AFG2A,
AFG2B, AFMID, AGA, AGBL3, AGGF1, AGO3, AGPAT1, AGR2, AGTRAP, AHCYL1, AHI1, AHI1-DT, AIFM2, AIMP1, AIMP2, AIP, AK9, AKAP17A, AKIP1, AKIRIN1, AKR1B15, AKT3, ALDH18A1, ALDH3A2, ALDH4A1,
ALDH7A1, ALG12, ALG13, ALG3, ALG5, ALG8, ALG9, ALKBH1, ALKBH2, ALKBH3, ALPK1, ALS2, AMD1, AMDHD2, AMN1, AMZ2P1, ANAPC1, ANAPC10, ANAPC13, ANAPC16, ANAPC2, ANAPC7, ANGEL1, ANGEL2, ANGPT1,
ANK2, ANKFY1, ANKMY2, ANKRA2, ANKRD12, ANKRD13C-DT, ANKRD22, ANKRD44, ANKRD49, ANKS1A, ANKZF1, ANO8, ANP32B, ANTXR2, ANXA4, AP1G1, AP1M1, AP1S2, AP2A2, AP2B1, AP2S1, AP3M1, AP4E1, AP4M1, AP4S1,
AP5Z1, APBA3, APBB2, APBB3, APEH, APEX2, API5, APLF, APLP2, APOBEC1, APOBEC3A, APOBEC3C, APOBEC3H, APOL1, APOL6, APOLD1, APP, APPBP2, APTX, AQP9, AQR, ARAF, ARAP1, ARB2A, AREL1,
ARF1, ARF6, ARFGAP1, ARFGAP3, ARFGEF3, ARFIP2, ARHGAP12, ARHGAP18, ARHGAP24, ARHGAP5-AS1, ARHGDIA, ARID5B, ARIH2, ARL13B, ARL14, ARL15, ARL2, ARL2-SNX15, ARL2BP, ARL4A, ARL6IP1, ARL8B, ARMC1, ARMC8, ARMC9,
ARPC1A, ARPP19, ARRDC2, ARRDC3, ARSJ, ARV1, ASAH1, ASB3, ASB8, ASCC3, ASF1A, ASH2L, ASL, ASNS, ASPSCR1, ASTE1, ATAD1, ATF3, ATF5, ATF6, ATF7, ATF7IP2, ATG13, ATG14, ATG16L1,
ATG4A, ATG4B, ATG5, ATG7, ATIC, ATL2, ATN1, ATP10D, ATP1A1, ATP2B4, ATP5F1C, ATP5F1D, ATP5IF1, ATP5MC3, ATP5ME, ATP5MF, ATP5MF-PTCD1, ATP5PO, ATP6V0B, ATP6V0D1, ATP6V0E1, ATP6V0E2, ATP6V1C1, ATP6V1E1, ATP6V1G1,
ATP6V1G2, ATP6V1H, ATR, ATRN, ATXN2, ATXN7L1, AUP1, AURKAIP1, AVPR2, AXDND1, AZGP1, AZI2, AZIN2, B2M, B9D1, BABAM2, BACH2, BAG2, BAG3, BAK1, BATF2, BAZ2B, BBS1, BBS10, BBS9,
BBX, BCAR1, BCAS2, BCAT2, BCDIN3D, BCL10, BCL2A1, BCL2L13, BCL2L2, BCL2L2-PABPN1, BCL9, BCL9L, BCO2, BCR, BCS1L, BDH2, BDKRB1, BDKRB2, BDNF-AS, BDP1, BECN1, BET1, BFAR, BIN1, BIN3,
BIRC2, BIRC3, BIVM, BLNK, BLOC1S1, BLZF1, BMS1P4, BNIP1, BNIP2, BNIP3L, BOD1L1, BOLA1, BOLA3, BOLA3-DT, BPGM, BRCA2, BRF2, BRIX1, BRMS1, BSCL2, BTBD1, BTBD9, BTC, BTD, BTF3,
BTF3L4, BTG3, BTN2A2, BTN3A2, BUB1, BUB1B, BUB3, BUD13, BUD23, BUD31, BYSL, BZW2, C1D, C1GALT1C1, C1QTNF3-AMACR, C1R, C1RL, CA13, CA5BP1, CAB39L, CABS1, CAGE1, CALCOCO2, CALCRL, CALD1,
CALM1, CAMKMT, CAMLG, CAMP, CANX, CAP1, CAPG, CAPN10, CAPN6, CAPNS1, CAPS, CARD16, CARD17P, CARD6, CARS1, CASC2, CASC3, CASP1, CASP3, CASP4, CASP8, CASP9, CAST, CASTOR1, CASZ1,
CAT, CAV1, CAVIN1, CAVIN2, CBR4, CBX1, CC2D1A, CC2D1B, CCAR2, CCDC102B, CCDC117, CCDC126, CCDC134, CCDC14, CCDC142, CCDC148, CCDC149, CCDC150, CCDC159, CCDC162P, CCDC167, CCDC169, CCDC169-SOHLH2, CCDC191, CCDC197,
CCDC22, CCDC25, CCDC28A, CCDC47, CCDC50, CCDC51, CCDC57, CCDC66, CCDC7, CCDC70, CCDC71L, CCDC77, CCDC80, CCDC86, CCDC87, CCDC88A, CCDC9, CCL20, CCL22, CCL27, CCNA2, CCNB1, CCNB1IP1, CCNB2, CCNC,
CCND2, CCNH, CCNT2, CCNYL1, CCP110, CCPG1, CCT2, CCT3, CCT5, CCT6A, CCT7, CD244, CD46, CD58, CD59, CD63, CD68, CDADC1, CDC123, CDC26, CDC27, CDC37, CDC37L1, CDC42, CDC42SE1,
CDC50A, CDC5L, CDCA5, CDCA8, CDCP1, CDH1, CDHR4, CDK11A, CDK20, CDK4, CDK5RAP1, CDK7, CDKAL1, CDKL3, CDKL5, CDKN1A, CDKN2AIP, CDNF, CDR2, CEBPA, CEBPD, CEBPG, CELF1, CENPC, CENPP,
CENPQ, CENPW, CEP164, CEP170, CEP290, CEP295, CEP43, CEP55, CEP57, CEP68, CEP70, CEP78, CEP83, CEP85L, CEPT1, CERS6, CES4A, CETN4P, CFAP144P1, CFAP263, CFAP57, CFAP58, CFAP97, CFH, CFI,
CFL1, CFLAR, CFLAR-AS1, CGGBP1, CHAF1B, CHCHD1, CHCHD4, CHCHD5, CHCHD7, CHD2, CHD6, CHEK2, CHI3L2, CHIA, CHKA, CHM, CHMP2B, CHMP3, CHMP4C, CHRNA6, CHST11, CHTOP, CHUK, CHURC1, CHURC1-FNTB,
CIAO1, CIAO2A, CIAO2B, CIAO3, CIB1, CIITA, CIMAP1C, CINP, CIRBP, CIRSR, CIT, CITED2, CKAP2, CKAP2L, CKAP5, CLCA2, CLCC1, CLCN3, CLCN7, CLDND1, CLEC16A, CLIC2, CLINT1, CLK1, CLK4,
CLNS1A, CLPB, CLPP, CLSPN, CLTB, CLTRN, CMTR1, CNBP, CNDP2, CNIH1, CNKSR1, CNOT7, CNPY2, CNST, CNTROB, COA3, COA5, COA7, COASY, COG1, COG2, COG4, COG7, COG8, COL13A1,
COL6A4P1, COMMD2, COMMD4, COMMD8, COMMD9, COMTD1, COPB1, COPB2, COPE, COPS2, COPS3, COPS7A, COPS7B, COQ10B, COQ2, COQ4, COQ5, COQ6, COQ8A, COX10, COX11, COX15, COX16, COX17, COX18,
COX4I1, COX5A, COX6B1, COX7A2, COX7A2L, COX7C, COXFA4, CPA6, CPAP, CPEB3, CPPED1, CPSF1, CPSF6, CPVL, CRADD, CRB3, CRBN, CREB1, CREG1, CRIPT, CRISP3, CRK, CRLF2, CRLS1, CRY1,
CRYBG1, CRYM, CRYZ, CS, CSDE1, CSE1L, CSF1R, CSF2, CSKMT, CSNK1G1, CSNK2A1, CSPP1, CSRNP1, CSRNP2, CSRP1, CSTA, CSTB, CSTF2, CTBP2, CTIF, CTNNB1, CTNNBL1, CTNND1, CTSB, CTSC,
CTSD, CTSL, CTU1, CTU2, CUEDC1, CUEDC2, CUL2, CUL4A, CUL7, CUTA, CWC15, CWC25, CWF19L1, CWF19L2, CXADR, CXCL11, CXCL17, CXCL8, CXCR1, CYB561A3, CYB5B, CYB5D1, CYB5D2, CYB5R5, CYBRD1,
CYFIP1, CYP27B1, CYP4F11, CYP4V2, CYP51A1, CYTH4, CYTOR, DAAM1, DAB2, DAP, DAP3, DARS1, DARS2, DBF4, DBF4B, DBI, DBNL, DBT, DCAF10, DCAF12, DCAF16, DCAF17, DCAF4, DCAF8, DCAKD,
DCDC1, DCDC2B, DCK, DCP1A, DCP2, DCTN1, DCTN3, DCTN5, DCUN1D5, DDB2, DDIT3, DDOST, DDX19A, DDX27, DDX39B, DDX47, DDX50, DDX51, DDX54, DDX55, DDX59, DEF6, DEFB135, DELE1, DELEC1,
DENND2D, DENND6B, DEPDC1, DEPDC1B, DEPTOR, DERL1, DET1, DGAT1, DGCR6, DGCR6L, DGKE, DGUOK, DHCR7, DHDDS, DHPS, DHRS1, DHRS12, DHRS13, DHRS7B, DHTKD1, DHX33, DHX34, DHX36, DHX37, DHX38,
DHX40, DHX8, DIAPH3, DIDO1, DKKL1, DLD, DLGAP5, DLST, DLX1, DLX4, DNAAF1, DNAAF5, DNAH6, DNAI3, DNAI4, DNAJA1, DNAJB12, DNAJB2, DNAJB6, DNAJB9, DNAJC11, DNAJC12, DNAJC14, DNAJC18, DNAJC19,
DNAJC2, DNAJC24, DNAJC27, DNAJC27-AS1, DNAJC30, DNAJC8, DNASE2, DNM1L, DNMBP, DNMT1, DNMT3A, DNTTIP1, DNTTIP2, DOP1A, DPH1, DPH2, DPH3, DPH5, DPH6, DPM3, DPP3, DPP7, DQX1, DRAM2, DRG1,
DRG2, DROSHA, DSC2, DSC3, DSN1, DSTN, DSTYK, DTD1, DUS2, DUS3L, DUSP1, DUSP10, DUSP11, DUSP5, DVL2, DYM, DYNC1I2, DYNC2I2, DYNC2LI1, DYNLRB1, DYNLT2, DYNLT2B, DYNLT3, DYRK1B, E2F1,
E2F8, E4F1, EAF2, EARS2, EBLN3P, EBP, ECD, ECE2, ECH1, ECHDC1, ECHDC2, ECM1, ECSIT, EDA2R, EDEM1, EDEM2, EDEM3, EEF1AKMT2, EEF1B2, EEF1D, EEF1G, EEF2, EFCAB7, EFHC1, EFL1,
EFNB1, EFR3A, EFTUD2, EGF, EHD1, EID1, EID2B, EIF2A, EIF2B1, EIF2B3, EIF2B4, EIF2D, EIF3A, EIF3E, EIF3G, EIF3I, EIF3J, EIF3K, EIF3L, EIF3M, EIF4B, EIF4EBP3, EIF4G1, EIF4G2, EIF5,
EIF5B, EIF6, EIPR1, ELAC1, ELF1, ELF4, ELL2, ELOVL4, ELOVL6, ELP2, ELP3, ELP4, EMC2, EMC3, EMG1, ENDOV, ENGASE, ENO1-AS1, ENO4, ENPP5, ENTPD3-AS1, ENTPD6, ENY2, EP400, EPC1,
EPCAM, EPG5, EPHA2, EPHA4, EPM2AIP1, EPN1, EPRS1, ERAL1, ERBB2, ERBB3, ERCC1, ERCC5, ERCC6, ERF, ERGIC1, ERGIC3, ERICH6, ERLIN1, ERLIN2, ERMP1, ERN1, ERO1A, ERO1B, ERP29, ERV3-1,
ESCO1, ESD, ESF1, ESRP2, ETAA1, ETFA, ETFDH, ETFRF1, ETNK1, ETV1, EVI2A, EVI5, EXD2, EXD3, EXOC1, EXOC6B, EXOG, EXOSC1, EXOSC10, EXOSC4, EXOSC7, EXOSC9, EXTL2, EYA1, EYA3,
EZR, F11R, F2RL2, F5, FAAH, FAAH2, FADS1, FAHD1, FAM114A2, FAM120AOS, FAM131A, FAM133B, FAM13A, FAM151B, FAM167A, FAM177B, FAM180A, FAM184A, FAM204A, FAM234A, FAM43A, FAM53C, FAM66B, FAM8A1, FAN1,
FANCB, FANCE, FANCI, FAP, FARSA, FASTKD1, FASTKD4, FATE1, FAU, FBL, FBXL19-AS1, FBXL9P, FBXO15, FBXO22, FBXO28, FBXO30, FBXO32, FBXO34, FBXO4, FBXO47, FBXO7, FBXW2, FBXW5, FBXW9, FCF1,
FDCSP, FDPS, FDX2, FEN1, FER, FER1L4, FGD4, FGGY, FHIT, FIG4, FIGN, FITM2, FKBP15, FKBP1A, FKBP1A-SDCBP2, FKBP3, FKBPL, FKTN, FLAD1, FLRT3, FNBP4, FNIP1, FNTA, FNTB, FOS,
FOSL1, FOSL2, FOXM1, FOXRED1, FOXRED2, FPGT, FPGT-TNNI3K, FPR1, FRAT1, FRG1, FRK, FRS2, FSCN1, FSD1L, FSTL5, FTH1, FTO, FTSJ3, FUBP3, FURIN, FUS, FUT3, FXR1, FYCO1, FZD3,
GABARAP, GABPA, GABPB2, GAD1, GADD45A, GADD45B, GAK, GALE, GALK2, GALT, GANAB, GAPDH, GAR1, GART, GAS2L1, GATA6, GATAD1, GATB, GATC, GATD1, GBA1, GBA1LP, GBE1, GBF1, GBP1,
GBP1P1, GBP2, GBP3, GBP6, GCAT, GCC1, GCC2, GCLC, GCLM, GCNT1, GCNT3, GDAP2, GDI2, GEMIN4, GEMIN5, GEMIN6, GET4, GFM1, GFM2, GGA1, GGA2, GGCX, GGPS1, GHDC, GIN1,
GINS4, GIT2, GJA9, GLA, GLI4, GLIDR, GLIPR1, GLIS1, GLO1, GLOD4, GLRX, GLS, GM2A, GMFB, GMNN, GNA15, GNAI3, GNAL, GNG11, GNG5, GNL2, GNL3, GNPDA1, GNPTG, GNS,
GOLGA1, GOLM1, GOLPH3, GOPC, GORAB, GOSR1, GOT1, GOT2, GPALPP1, GPAM, GPAT4, GPATCH11, GPATCH3, GPATCH4, GPATCH8, GPD1L, GPER1, GPNMB, GPR19, GPR3, GPR39, GPR85, GPR87, GPRASP3, GPX4,
GPX8, GRAMD1C, GRB7, GREB1, GRN, GRPEL2, GSDME, GSR, GSS, GSTA4, GSTCD, GSTP1, GTF2B, GTF2E1, GTF2F2, GTF2H1, GTF2H3, GTF3C2, GTF3C3, GTF3C5, GTPBP10, GTPBP4, GTSE1, GTSF1L, GUF1,
GUK1, GUSB, GUSBP11, GXYLT1, H1-1, H1-2, H1-3, H1-4, H2AC8, H2AJ, H2AZ1, H2BC11, H2BC21, H2BC5, H2BC9, H3-3A, H3-3B, H3C1, H3C12, H3P6, H4C13, H4C16, H4C2, H4C4, H4C8,
HACE1, HAGH, HARS2, HAT1, HAUS2, HAUS3, HAUS5, HAUS8, HBS1L, HCAR2, HCAR3, HCFC1R1, HCFC2, HDAC11, HDAC3, HDAC6, HDAC7, HDAC8, HDHD5, HEATR1, HEBP2, HELQ, HELZ, HEMK1, HERPUD2,
HES4, HEXB, HIF1AN, HIGD1A, HIGD2A, HINT3, HIPK1, HIRIP3, HIVEP2, HK1, HLA-E, HLTF, HM13, HMBS, HMGB1, HMGB2, HMGB3, HMGCL, HMGN2, HMGN3, HMGXB3, HMGXB4, HMOX1, HMOX2, HNMT,
HNRNPA0, HNRNPA1L2, HNRNPAB, HNRNPH2, HNRNPH3, HNRNPK, HNRNPLL, HNRNPM, HNRNPR, HNRNPUL1, HOPX, HOTAIRM1, HOXA5, HOXA9, HOXC4, HOXC5, HOXC6, HOXC9, HP1BP3, HPCAL4, HPD, HPS1, HPS3, HPS4, HPS5,
HPS6, HRCT1, HS1BP3, HSD17B11, HSD17B4, HSD17B7, HSD17B7P2, HSDL1, HSDL2, HSF1, HSF2BP, HSPA13, HSPA14, HSPA2, HSPB1, HSPB3, HSPB8, HSPE1, HSPE1-MOB4, HSPH1, HTT-AS, HUS1, HYCC2, IARS1, ICE2,
ID1, ID2, IDH3G, IDI1, IDS, IER2, IER3, IER3IP1, IER5L, IFI16, IFI27, IFI27L1, IFI35, IFIT1, IFITM1, IFITM2, IFITM3, IFNAR1, IFRD1, IFRD2, IFT122, IFT140, IFT172, IFT43, IFT46,
IFT52, IFT56, IFT57, IGFBP5, IGHMBP2, IK, IKBKB, IKZF5, IL18, IL1R2, IL20RB, IL22RA1, IL31RA, IL32, IL7, IL7R, IMP3, IMPA1, IMPACT, IMPDH2, INO80C, INO80D, INSIG1, INSL4, INTS12,
INTS6, INTS6L, INTS7, INTS9, INTU, INVS, IP6K2, IPO11, IPO4, IPO8, IPO9, IPPK, IQCB1, IQCN, IQGAP3, IRAG1-AS1, IRAK1, IRAK4, IRF2BP1, IRF3, IRF6, IRF7, IRF9, IRS2, IRX2,
IRX3, ISCU, ISG15, ISG20, ITCH, ITGB1, ITGB2, ITIH4, ITPKB, ITPR1, JADE1, JADE2, JAG1, JAGN1, JAK2, JCHAIN, JMJD4, JMY, JPT2, JPX, JRK, JRKL, JUN, JUNB, KANSL2,
KANSL3, KAT2B, KAT5, KAT7, KATNA1, KATNIP, KBTBD4, KBTBD6, KBTBD7, KCNE1, KCTD11, KCTD16, KCTD20, KCTD5, KDELR2, KDELR3, KDM3A, KDM4C, KDM5B, KDM5C, KGD4, KHNYN, KIAA0319, KIAA0753, KIAA0825,
KIAA1143, KIAA1586, KIF11, KIF14, KIF15, KIF2C, KIF9, KIFAP3, KIFBP, KIFC3, KITLG, KLC1, KLC4, KLF10, KLF3, KLHDC2, KLHDC3, KLHL11, KLHL17, KLHL18, KLHL20, KLHL24, KLHL28, KLHL4, KLHL7,
KLRC2, KLRC4, KMT5A, KNTC1, KPNA1, KPNA4, KPNA6, KPNB1, KPTN, KRABD5, KRI1, KRR1, KRT15, KRT18, KRT23, KRT6A, KRT7, KRT8, KRTCAP2, KSR1, KXD1, KYAT1, KYAT3, KYNU, LAMB3,
LAMP1, LAMP2, LAMTOR2, LANCL1, LAPTM4A, LARP4, LARP7, LARS1, LARS2, LATS2, LBR, LCLAT1, LCMT2, LDB3, LDHA, LDHB, LDLR, LDLRAP1, LEKR1, LEMD1, LETM1, LETM2, LETMD1, LGMN, LGR4,
LIAS, LIF, LIG3, LIN37, LIN7C, LINC00254, LINC00467, LINC00471, LINC00486, LINC00518, LINC00520, LINC00921, LINC01433, LINC01530, LIPG, LIPH, LIPT1, LIX1L, LLPH, LMAN2, LMBR1L, LMBRD1, LMNB1, LNPK, LOH12CR2,
LONP2, LOX, LRAT, LRATD2, LRPPRC, LRRC14, LRRC15, LRRC23, LRRC27, LRRC37B, LRRC40, LRRC47, LRRC49, LRRC57, LRRC59, LRRC8A, LRRC8E, LRRCC1, LRRIQ1, LRRIQ3, LRSAM1, LSG1, LSM10, LSM3, LSM4,
LSM6, LSR, LTB4R2, LTBR, LTV1, LUC7L, LUC7L3, LUZP1, LUZP6, LY96, LYAR, LYPD3, LYPLA2, LYPLAL1, LYSMD3, LZTFL1, LZTR1, M6PR, MAB21L3, MACROD1, MAF1, MAFF, MAFG, MAGI1, MAGOH,
MAGOHB, MAGT1, MAK, MAK16, MAN1B1, MAN2C1, MAP1LC3B, MAP2K3, MAP2K4, MAP2K6, MAP3K11, MAP3K13, MAP3K8, MAP4, MAP4K5, MAP9, MAPDA, MAPK14, MAPK6, MAPK8IP3, MAPKAP1, MAPKBP1, MAPRE1, MAPT, MARCHF3,
MARCHF5, MARCHF6, MARCHF7, MARCHF8, MARCKS, MARK3, MARS1, MARVELD2, MAT2A, MAT2B, MAX, MB21D2, MBD2, MBD5, MBIP, MBLAC2, MBNL2, MBOAT7, MBTPS1, MBTPS2, MC1R, MCCC2, MCFD2, MCM2, MCM8,
MCM9, MCOLN1, MCPH1, MCRS1, MCTS1, MCU, MCUB, MDM4, MDP1, ME1, ME2, MECR, MED1, MED16, MED17, MED18, MED20, MED21, MED22, MED23, MED27, MED29, MED30, MED31, MED7,
MEFV, MEIS2, MEPCE, MEST, METAP2, METTL1, METTL15, METTL16, METTL18, METTL2B, METTL4, METTL6, METTL9, MFAP2, MFAP3, MFAP5, MFN1, MFSD2A, MGP, MIA2, MIB2, MICU1, MICU2, MIEF1, MIEN1,
MIER1, MIGA1, MIMS1, MINDY2, MINDY3, MINK1, MIPEP, MIR1181, MIR1208, MIR1250, MIR125B1, MIR1276, MIR1538, MIR1539, MIR15B, MIR205HG, MIR2110, MIR2117, MIR214, MIR23C, MIR3115, MIR3120, MIR3175, MIR3178, MIR3609,
MIR3622B, MIR3655, MIR3917, MIR3928, MIR3939, MIR3978, MIR421, MIR4276, MIR4279, MIR4434, MIR4435-1, MIR4435-2, MIR4442, MIR4453, MIR4453HG, MIR4470, MIR4519, MIR4521, MIR4522, MIR4530, MIR4645, MIR4657, MIR4674, MIR4741, MIR4757,
MIR484, MIR545, MIR564, MIR611, MIR632, MIR639, MIR658, MIRLET7G, MIS18BP1, MIX23, MKRN1, MLF1, MLH1, MLLT11, MLLT3, MLX, MLXIP, MMAB, MMACHC, MMADHC, MMP1, MMP10, MMP12, MMP13, MMP19,
MMP26, MMP7, MMS19, MMUT, MNAT1, MOB1A, MOB3A, MOCOS, MOCS3, MON1A, MOSPD3, MPC1, MPDU1, MPI, MPP1, MPV17, MPZL3, MR1, MRE11, MRFAP1L1, MRM1, MRM3, MRPL1, MRPL12, MRPL15,
MRPL16, MRPL18, MRPL19, MRPL2, MRPL20, MRPL21, MRPL22, MRPL28, MRPL3, MRPL30, MRPL32, MRPL33, MRPL34, MRPL35, MRPL37, MRPL38, MRPL39, MRPL4, MRPL40, MRPL42, MRPL44, MRPL45, MRPL45P2, MRPL47, MRPL50,
MRPL51, MRPL52, MRPL55, MRPL9, MRPS10, MRPS11, MRPS12, MRPS14, MRPS15, MRPS16, MRPS17, MRPS18A, MRPS18C, MRPS21, MRPS22, MRPS27, MRPS28, MRPS31, MRPS33, MRPS7, MSH6, MSLN, MSLNL, MSMO1, MSRB1,
MT1E, MTCH1, MTCH2, MTERF1, MTERF4, MTF1, MTF2, MTHFD1, MTHFD2, MTHFSD, MTIF3, MTMR11, MTO1, MTPN, MTRF1, MTRF1L, MTRR, MTX3, MUL1, MUS81, MX1, MXI1, MYH7B, MYL12A, MYL5,
MYL6, MYL6B, MYLK-AS1, MYO1E, MYO3B, MYO5B, MYSM1, MZT1, N4BP1, N4BP3, NAA20, NAA25, NAA30, NAA38, NABP1, NADK2, NAF1, NAGA, NAGK, NAGPA, NANP, NAP1L4, NAPB, NAPG, NARS2
